# PMC6092860-13023 2018 859 MOESM1 ESM.docx-0-EGR2 EGR2

Organism: Homo sapiens
Source: Enrichr library Rummagene transcription factors
Set type: gene sets mined from supplementary tables of open-access papers
Resource: https://rummagene.com/

Genes (28):
- GJB1 (gap junction protein beta 1)
- FBN2 (fibrillin 2)
- ETFB (electron transfer flavoprotein subunit beta)
- GFPT1 (glutamine--fructose-6-phosphate transaminase 1)
- ENO3 (enolase 3)
- ETFDH (electron transfer flavoprotein dehydrogenase)
- FLNC (filamin C)
- FKRP (fukutin related protein)
- GYS1 (glycogen synthase 1)
- HADHA (hydroxyacyl-CoA dehydrogenase trifunctional multienzyme complex subunit alpha)
- EMD (emerin)
- ERBB3 (erb-b2 receptor tyrosine kinase 3)
- GBE1 (1,4-alpha-glucan branching enzyme 1)
- FHL1 (four and a half LIM domains 1)
- HADH (hydroxyacyl-CoA dehydrogenase)
- G6PC1 (glucose-6-phosphatase catalytic subunit 1)
- GLE1 (GLE1 RNA export mediator)
- ERCC6 (ERCC excision repair 6, chromatin remodeling factor)
- FIG4 (FIG4 phosphoinositide 5-phosphatase)
- GAN (gigaxonin)
- FUS (FUS DNA/RNA binding protein)
- GYG1 (glycogenin 1)
- ERCC2 (ERCC excision repair 2, TFIIH core complex helicase subunit)
- GAA (alpha glucosidase)
- ETFA (electron transfer flavoprotein subunit alpha)
- GDAP1 (ganglioside induced differentiation associated protein 1)
- FGD4 (FYVE, RhoGEF and PH domain containing 4)
- FKTN (fukutin)

Study: PMC6092860
